# AMP deaminase activity (GO:0003876)

Organism: Homo sapiens
Source: miEAA, GO Annotations indirect mature

microRNAs (34):
hsa-miR-548ac, hsa-miR-10a-5p, hsa-miR-548x-3p, hsa-miR-548z, hsa-miR-548aj-3p, hsa-miR-548ae-3p, hsa-miR-8485, hsa-miR-484, hsa-miR-939-5p, hsa-miR-6742-5p, hsa-miR-6796-5p, hsa-miR-16-5p, hsa-miR-6759-5p, hsa-miR-491-5p, hsa-miR-548ah-3p, hsa-miR-4472, hsa-let-7a-5p, hsa-miR-3151-5p, hsa-miR-548h-3p, hsa-miR-4322, hsa-miR-543, hsa-miR-7975, hsa-let-7e-5p, hsa-miR-4296, hsa-miR-548bb-3p,
hsa-miR-548j-3p, hsa-miR-335-5p, hsa-miR-4265, hsa-miR-548aq-3p, hsa-miR-3143, hsa-miR-548d-3p, hsa-miR-548am-3p, hsa-miR-4447, hsa-miR-24-3p
